# pronuclear size defective early emb

Organism: Caenorhabditis elegans
Source: WormBase phenotype annotations

Maternal or paternal pronucleus is either too small or too large.

Genes whose perturbation gives this phenotype (36):
- air-2 (Aurora/IPL1-related protein kinase 2): (RNAi) WBPaper00004389
- aos-1 (SUMO-activating enzyme subunit aos-1): (RNAi) WBPaper00005599
- aspm-1 (Calponin-homology (CH) domain-containing protein): (RNAi) WBPaper00005599
- attf-2 (AT hook Transcription Factor family): (RNAi) WBPaper00005599
- cin-4 (DNA topoisomerase-like protein cin-4): (RNAi) WBPaper00005599
- cyb-1 (G2/mitotic-specific cyclin-B1): (RNAi) WBPaper00005599
- cyb-2.1 (G2/mitotic-specific cyclin-B): (RNAi) WBPaper00005599
- cyb-2.2 (Cyclin N-terminal domain-containing protein): (RNAi) WBPaper00005599
- cye-1 (G1/S-specific cyclin-E): (RNAi) WBPaper00005599
- F33D11.10 (RNA helicase): (RNAi) WBPaper00005599
- icp-1 (Inner centromere protein ARK-binding domain-containing protein): (RNAi) WBPaper00004389
- ify-1 (Securin-like protein): (RNAi) WBPaper00005599
- klp-16 (Kinesin motor domain-containing protein): (RNAi) WBPaper00005599
- knl-3 (Kinetochore NuLl): (RNAi) WBPaper00005599
- lin-5 (Spindle apparatus protein lin-5): (RNAi) WBPaper00005599
- mei-1 (Meiotic spindle formation protein mei-1): (RNAi) WBPaper00005599
- mel-28 (Protein mel-28): (RNAi) WBPaper00005599; (RNAi) WBPaper00028457
- memi-3 (MEiosis-to-MItosis transition associated): (RNAi) WBPaper00005599
- mesp-1 (MEiotic SPindle): (RNAi) WBPaper00005599
- mix-1 (Mitotic chromosome and X-chromosome-associated protein mix-1): (RNAi) WBPaper00005599
- ndc-80 (Kinetochore protein ndc-80): (RNAi) WBPaper00005599
- npl-4.1 (Nuclear protein localization protein 4 homolog 1): (RNAi) WBPaper00005599
- npl-4.2 (Nuclear protein localization protein 4 homolog 2): (RNAi) WBPaper00005599
- nud-1 (Nuclear migration protein nudC): (RNAi) WBPaper00005599
- puf-3 (PUM-HD domain-containing protein): (RNAi) WBPaper00005599
- ran-1 (GTP-binding nuclear protein ran-1): (RNAi) WBPaper00005637
- ran-3 (Regulator of chromosome condensation): (RNAi) WBPaper00005637
- rga-3 (Rho-GAP domain-containing protein): (RNAi) WBPaper00005599
- rpa-1 (putative replication factor A 73 kDa subunit): (RNAi) WBPaper00005599
- sart-3 (Spliceosome associated factor 3, U4/U6 recycling protein): (RNAi) WBPaper00005599
- sds-22 (Protein phosphatase 1 regulatory subunit SDS22 homolog): (RNAi) WBPaper00005599
- syf-1 (Pre-mRNA-splicing factor SYF1): (RNAi) WBPaper00005599
- T10B5.3 (Small-subunit processome Utp12 domain-containing protein;Utp12 domain-containing protein): (RNAi) WBPaper00005599
- top-2 (DNA topoisomerase 2 top-2): (RNAi) WBPaper00005599
- wdr-20 (WD repeat-containing protein 20 homolog;WD_REPEATS_REGION domain-containing protein): (RNAi) WBPaper00005599
- zyg-11 (Early embryogenesis protein zyg-11): (RNAi) WBPaper00005599

Identifier: WBPhenotype:0001156
Parent terms: is a nuclear morphology variation early emb; is a pronuclear morphology defective early emb
